Organism: Homo sapiens
Source: PTMsigDB
Category: WikiPathways pathway sites

Proteins with sites that go down (3):
- TCF7L2 (transcription factor 7 like 2): T201 down; T212 down
- CTNNB1 (catenin beta 1): S29 down; T41 down
- LEF1 (lymphoid enhancer binding factor 1): T155 down; S166 down

Signature: Malignant pleural mesothelioma
